Organism: Homo sapiens
Source: Harmonizome dataset Biocarta Pathways
Set type: pathway
Association: protein-pathway associations from curated pathways
Measurement: association by literature curation

Genes (11):
- COL4A4 (collagen type IV alpha 4 chain)
- ALPL (alkaline phosphatase, biomineralization associated)
- SPP1 (secreted phosphoprotein 1)
- COL4A2 (collagen type IV alpha 2 chain)
- COL4A5 (collagen type IV alpha 5 chain)
- COL4A3 (collagen type IV alpha 3 chain)
- IBSP (integrin binding sialoprotein)
- COL4A6 (collagen type IV alpha 6 chain)
- ENPP1 (ectonucleotide pyrophosphatase/phosphodiesterase 1)
- ANKH (ANKH inorganic pyrophosphate transport regulator)
- COL4A1 (collagen type IV alpha 1 chain)

Set: regulators of bone mineralization
Link: http://cgap.nci.nih.gov/Pathways/BioCarta/h_npp1Pathway
